Organism: Mus musculus
Source: Alliance of Genome Resources disease annotations
Evidence codes: IEA electronic annotation

Associated genes (1):
- Ptch1 (patched 1): marker via orthology, IEA based on PTCH1 (Hsa)

Disease: nasopharyngitis
A nasopharyngeal disease which involves inflammation of the nasal passages and upper part of the pharynx.
Identifier: DOID:10460
Synonyms: chronic nasopharyngitis; nasopharyngitides
Parent terms: is a pharyngitis; is a nasopharyngeal disease
